SRMS (src-related kinase lacking C-terminal regulatory tyrosine and N-terminal myristylation sites)
Homo sapiens, KEA3, ARCHS4.coexp library

Content: genes co-expressed with the kinase across public RNA-seq samples

Co-expressed genes (300):
ACACA, ACTN4, ADAM15, ADCY6, AGRN, AKT1, AKT1S1, ALDH3B2, ANAPC2, ANO1, AP1M2, AP1S1, APH1A, AR, ARFGAP1, ARHGAP39, ARHGEF16, ARHGEF34P, ARRDC1, ATN1, ATP2C2, B3GALT6, B3GNT3, BCAM, BCAR1,
BCL9L, BICDL2, BLTP2, BNIP3P7, BRAT1, CACNA1H, CAMSAP3, CANT1, CAPN1, CAPN15, CASKIN2, CASZ1, CBLC, CDC42BPB, CDC42BPG, CDH1, CDY20P, CELSR1, CEP170B, CHPF, CLDN3, CLDN7, CLPTM1, CLUH, CMC4,
CNOT12, CORO1B, CPSF1, CRACR2B, CREB3L4, CTBP1, CYB561, DAG1, DDR1, DNM1P33, DNM1P47, DUS1L, DVL1, DVL3, ECHS1, EEF1A2, EEF2, EIF4G1, ELMO3, ELOCP4, ENTPD2, EPHB4, EPN3, EPPK1, EPS8L1,
EPS8L2, ERBB3, ERF, ERGIC1, ESRP1, ESRP2, ESRRA, EVPL, FAM120A, FASN, FBRS, FBRSL1, FIBCD1, FKBP4, FLNB, FOXA1, FOXP4, GATA3, GCN1, GIPC1, GMCL1, GNB2, GPR137, GRHL2, GRINA,
GSE1, HDGF, HID1, HNRNPUL2, HSF1, HSPB1, HTR3C, HYOU1, IGHV3-33-2, IGHVIII-26-1, INF2, INPPL1, INTS1, IQANK1, IQCF6, IRAK1, IRF2BP1, ITGB4, ITPR3, JAG2, JUP, KIFC2, KLC2, KLK2, KMT2B,
KRT18, KRT19, KRT8, KRT80, KRTAP8-2P, LAMA5, LARGE2, LLGL2, LRFN4, LRP5, LSR, LTBP3, MAFK, MAL2, MAN1B1, MARK2, MAZ, MEN1, MFAP1, MGAT4B, MICALL2, MISP, MLPH, MROH1, MROH6,
MRPS35P2, MST1R, MTA1, MTCO3P18, MTND4LP24, MUC1, MYH14, MYO1C, NACC1, NBPF26, NCOR2, NECTIN2, NELFB, NHERF2, NHSL3, NIBAN2, NKX1-1, NKX3-1, NPDC1, NPIPB7, NTSR1, NUMA1, NUP210P1, OPLAH, OR2A9P,
OR51L1, OR7E62P, P4HB, PAK4, PCDH1, PCNX3, PFKL, PHRF1, PIEZO1, PKP3, PLCB3, PLCD3, PLEC, PLXNB2, PMEPA1, PPDPF, PPP1R13L, PPP1R16A, PPP1R26, PRKCSH, PROM2, PROSER2, PRR12, PRRC2A, PRRC2B,
PRSS22, PSMD3, PTP4A1P4, PTPA, PTPRF, PTPRU, PYCR1, RAB1B, RAB25, RAD23B, RAI1, RARG, RBBP8NL, RECQL4, REPIN1, REXO1, RHBDF1, RHOD, RHPN1, RNF224, RPL17P49, RPL36AP35, RPL8, RPS6KA4, SACK1H,
SAPCD2, SCAF1, SCNN1A, SCRIB, SCYL1, SEC16A, SEMA3F, SEMA4B, SEPTIN9, SERINC2, SF3A2, SH3GLB2, SIGLEC7, SIPA1L3, SLC12A7, SLC25A10, SLC29A2, SLC2A4RG, SLC45A3, SLC4A2, SLC52A2, SLC9A1, SLC9A2, SMARCD2, SNAPC4,
SOWAHB, SPATA20, SPDEF, SPINT1, SPINT2, SPNS2, SPON2, SPTBN2, SREBF1, SSH3, SSTR5, ST14, STARD10, SYMPK, SYNGR2, TAOK2, TBC1D9B, TCF3, TELO2, TJP3, TMC4, TMEM132A, TMEM184A, TMEM259, TMEM63B,
TMPRSS2, TNRC18, TPRN, TRAF4, TRAF7, TRIM28, TRIM60P13, TSPAN15, TSSK5P, TTLL12, U2AF2, UBE2DNL, UPF1, VAV2, VWA1, WWC1, ZBTB42, ZBTB7B, ZMIZ2, ZNF316, ZNF354A, ZNF512B, ZNF628, ZNF664, ZNF865
